Set: caudal fin skeleton
Species: Danio rerio
Database: FishEnrichr library Phenotype GeneRIF Predicted zscore
Set type: genes predicted for the term from their co-expression with genes already linked to it

Genes (101):
abcc6a, ackr3b, acvrl1, ajuba, angptl2b, atoh8, barx1, bmp2a, boc, ccl25b, ccn2a, cdon, col11a2, col18a1a, col1a1a, col1a1b, col4a5, col4a6, creb3l2, cxcl18b, cyp26b1, dlx1a, dlx2a, dlx5a, dpt,
egf, egr1, enpp2, entpd5a, epha4a, fabp7a, fgfr2, fosab, foxc1b, fzd2, fzd7a, gas6, gcm2, gli1, gli2a, her4.2, hes1, hey1, ihhb, itga8, itgb1a, jdp2b, jun, klf6a, lama5,
loxl3b, lpar1, ltbp3, lum, m17, mbpa, mdka, meis1b, mespbb, mlc1, mmp14a, mmp14b, mmp2, net1, nog2, notch3, nr2e1, nr2f1a, nr2f1b, ntn1b, pard6gb, pax9, pcdh18b, pdgfra, plod1a,
prdm5, rhbg, s100b, s1pr1, sdc2, sdc4, serpine1, sfrp2, shha, shhb, shox, slc1a2b, slc4a4a, slit3, sox5, sox9a, sparc, sulf1, tcf21, timp2a, twist1a, vim, wls, yap1, zbtb4,
znf503
